# T Cell Fat CL:0000084

Organism: Mus musculus
Source: Enrichr library Tabula Muris
Set type: marker genes of a cell type
Resource: https://tabula-muris.ds.czbiohub.org/

Genes (88):
Actn2, Bcl11b, Camk4, Ccr7, Ccr8, Cd2, Cd247, Cd27, Cd28, Cd3d, Cd3e, Cd3g, Cd4, Cd40lg, Cd5, Cd53, Cd6, Cd69, Cd8a, Cd96, Coro1a, Ctla4, Ctsw, Cxcr6, Dapl1,
Dgka, Dusp10, Dusp5, Emb, Ets1, Faah, Galnt6, Gata3, Gimap1, Gimap4, Gimap5, Gimap6, Gimap8, Gpr132, Grap2, Hcst, Icos, Il2rb, Il2rg, Il7r, Inpp4b, Itgb7, Itk, Kcnn4, Klk8,
Lat, Lck, Lef1, Limd2, Lime1, Ltb, Nkg7, Nsg2, P2ry10, Plcxd2, Prkcq, Ptpn22, Ptprc, Ptprcap, Rab37, Rac2, Ramp3, Rasal3, Satb1, Selplg, Sh2d1a, Sh2d2a, Sidt1, Skap1, Slamf6,
Stat4, Tbc1d10c, Tcf7, Tespa1, Themis, Thy1, Tnfrsf18, Tnfsf11, Trat1, Txk, Ubash3a, Vps37b, Zap70
